# disulfide oxidoreductase activity

Organism: Canis lupus familiaris
Source: Gene Ontology annotations
Aspect: molecular function
Evidence codes: IBA biological aspect of ancestor; IEA electronic annotation

Catalysis of the reaction: substrate with reduced sulfide groups = substrate with oxidized disulfide bonds.

Genes annotated directly (4):
- DNAJC10 (DnaJ heat shock protein family (Hsp40) member C10): enables, IEA
- TMX4 (thioredoxin related transmembrane protein 4): enables, IBA; IEA
- TMX2 (thioredoxin related transmembrane protein 2): enables, IBA; IEA
- TMX1 (thioredoxin related transmembrane protein 1): enables, IBA; IEA

Further genes annotated to more specific terms (38):
CCS GLRX NXN GFER SELENOT TXNRD3 A0A8I3NWL4 GSR GSTO2 TXNDC8 QSOX1 TXNRD1 LOC119870527 A0A8I3NY67 A0A8I3SBY6 P4HB GSTO1 TXNDC17 PDIA6 QSOX2 TXNDC2 PDIA2 A0A8I3MPJ5 TXNRD2 CLIC3
LOC119868760 A0A8I3PGW6 PDIA5 TXN ERO1A COA7 CHCHD4 COA6 PDIA3 SCO2 ERO1B PGK1 GLRX2

Identifier: GO:0015036
Synonyms: disulphide oxidoreductase activity
Parent terms: is a oxidoreductase activity, acting on a sulfur group of donors
Child terms with annotated genes: protein-disulfide reductase activity (32); glutathione disulfide oxidoreductase activity (11); thiol oxidase activity (6)
